# RP11-728C8.1

Organism: Homo sapiens
Source: miEAA, NPInter mature

microRNAs (17):
hsa-miR-301b-3p, hsa-miR-143-3p, hsa-miR-34c-5p, hsa-miR-449b-3p, hsa-miR-301a-3p, hsa-miR-454-3p, hsa-miR-182-3p, hsa-miR-3666, hsa-miR-96-5p, hsa-miR-1271-3p, hsa-miR-130b-3p, hsa-miR-152-3p, hsa-miR-449a, hsa-miR-431-5p, hsa-miR-34a-3p, hsa-miR-4295, hsa-miR-130a-3p
